U251 Cytosol C2 30609389
Homo sapiens, Enrichr library SubCell BarCode

Set type: proteins located in a subcellular compartment
Resource: http://www.subcellbarcode.org/

Genes (497):
A1BG, AASDH, ABCF1, ABCF2, ABL1, ACBD3, ACTA1, ACTBL2, ACTG1, ACTL6A, ADD1, ADD3, ADRB2, AJUBA, AKAP12, AKAP9, AKIRIN1, ALPK2, AMMECR1L, AMOTL2, ANAPC10, ANKFY1, ANKRA2, ANKRD1, ANKRD10,
ANKRD17, ANKRD50, ANKZF1, APBA1, APBB1, APOA1, AR, ARCN1, ARHGAP10, ARHGAP32, ARHGEF26, ARMC7, ARMC8, ARNT2, ATG4D, ATXN3, AURKA, AZI2, BAG1, BAG5, BAG6, BCAS4, BCCIP, BLOC1S3, BLOC1S4,
BUB1, C10orf88, C17orf75, C1S, C5, CALML3, CARD10, CARM1, CCDC28A, CCDC92, CCDC97, CCHCR1, CCNA2, CCNB2, CCND1, CCND3, CCNF, CDC20, CDC25B, CDC42BPB, CDC42EP4, CDC45, CDIN1, CDR2L, CEP104,
CEP170, CEP170B, CEP192, CEP43, CFAP298, CLTA, CLTB, CLTC, CMTR2, CNBP, CNTRL, COBLL1, COL1A1, COL3A1, COPB2, COPS3, COPS6, COPS7A, CPAP, CPEB2, CROCC, CSNK1A1, CSTA, CTTN, CUEDC1,
CUL1, CUL2, CUL3, CUL4B, CUL5, CYTH3, DAB2IP, DCAF11, DCAF7, DCLK2, DCP1B, DDX59, DEPDC5, DGKD, DHX58, DIP2A, DIS3L, DNAAF10, DPP10, DRAP1, DUS1L, DYNLL1, DYNLL2, DYRK1A, DYRK1B,
E2F5, ECHDC1, EDC3, EEIG1, EIF2A, EIF2S1, EIF2S2, EIF2S3, EIF3B, EIF3M, EIF4A2, EIF4E, EIF4E3, EIF4ENIF1, EIF4G1, EIF4G2, EIF4G3, EIF5B, EML3, EPM2AIP1, EPN1, EPS15, EPS15L1, EPS8, ETS1,
ETS2, EVI5, EXOC1, EXOC2, EXOC3, EXOC5, EXOC6B, EXOC7, EXOC8, EYA4, FAM117B, FAM120B, FAM89B, FAM91A1, FBH1, FBXL12, FBXL3, FBXO21, FBXO33, FBXO5, FBXW5, FCHO2, FCHSD2, FEM1B, FGF13,
FHIP1B, FHL2, FIG4, FLAD1, FUT4, GAS2L1, GFOD1, GFOD2, GID4, GID8, GLI3, GOLPH3L, GOPC, GPS1, GTF3A, GUCY1A2, HECA, HGS, HIP1R, HIVEP2, HMMR, HOXD13, HROB, HSPA12A, HSPA6,
HSPBAP1, HUS1, HUWE1, IFRD1, IFT122, IFT140, IFT172, IFT38, IFT54, IFT57, IFT70B, IFT81, IFT88, INSIG1, IQGAP2, IRF9, ITCH, ITPKB, JHY, KATNAL2, KBTBD8, KCTD10, KCTD13, KCTD17, KCTD3,
KCTD5, KEAP1, KIAA0586, KIAA1217, KIF3C, KLF10, KLHDC10, KLHDC2, KLHL17, KLHL18, KLHL2, KLHL20, KLHL24, KPNA3, KRT80, LPIN1, LRCH1, LRCH3, LRRC14, LRRC42, LRRC45, LRRFIP2, LSM2, LSM3, LSM6,
LSM7, LSP1, LZTR1, MACIR, MAP1A, MAP4K3, MAPKBP1, MAST4, MBNL2, MCC, MCMBP, MED26, MED28, METTL23, MEX3D, MFHAS1, MIB2, MICAL3, MICALL1, MINDY1, MKLN1, MMADHC, MPHOSPH9, MSRB3, MTMR10,
MYCBP, MYH10, MYLK, NAA16, NAA38, NAV1, NAV3, NCKAP5L, NDE1, NDEL1, NFATC2, NGLY1, NHERF1, NHSL1, NMD3, NPRL2, NR3C1, NTPCR, NUDT9, OAS3, OGFRL1, OSBPL9, PARD6B, PARP3, PCBP4,
PCMTD1, PCMTD2, PDCD2, PDE12, PDE4DIP, PDRG1, PDXDC1, PEX7, PGBD2, PGLYRP2, PHACTR4, PHLDA1, PHLDA3, PICALM, PIKFYVE, PIP4K2A, PIP4K2B, PKN2, PLAA, PLAAT3, PLCB3, PLEKHA2, PLEKHA7, PLSCR4, POLI,
POLM, POTEF, POTEI, PPFIA2, PPP1CB, PPP1R13B, PPP1R21, PPP1R35, PPP2R5C, PRKACA, PRKACB, PRKAR1A, PRKAR1B, PRKAR2A, PRKAR2B, PRMT9, PROSER3, PRRC1, PRUNE2, PSD3, PSMD4, PWWP2B, R3HDM2, RAB40C, RAD51,
RAD51B, RAD51D, RALBP1, RALGAPA1, RALGAPA2, RASSF3, RASSF5, RASSF7, RAVER2, RDX, REPS1, RGS4, RIOK1, RNASEH2A, RNF213, RNF216, RNLS, RPAP3, RPS6KA5, RPS6KC1, RUVBL1, RUVBL2, SACK1G, SACS, SANBR,
SDCCAG8, SEC16A, SEC23A, SEC24C, SETD3, SHCBP1, SHKBP1, SHOC2, SIK1, SIPA1, SLFN5, SLPI, SMAD3, SMAD5, SMG5, SMG7, SMG9, SMUG1, SNX18, SNX3, SNX33, SNX9, SPAG5, SPSB2, SRGAP1,
SRP68, SRP72, STK40, STRIP1, STRIP2, STRN, STRN3, STRN4, STUB1, SYNJ1, SZRD1, SZT2, TAF7, TANC1, TANC2, TAOK1, TBC1D5, TCAF2, TCEAL9, TCF19, TCHP, TGFBRAP1, TGS1, THOC3, TLE5,
TLL2, TLN2, TNS1, TOM1L2, TP53BP2, TRAF3, TRAF4, TRAF7, TRAFD1, TRAPPC1, TRAPPC8, TRIM44, TRIM45, TRIM46, TRIM7, TRUB1, TSPYL4, TTBK2, TTC21B, TTC5, TTI2, TULP4, TUT4, UBL4A, UBOX5,
UBP1, UBR1, UCKL1, UNKL, URI1, USB1, USP16, USP22, USP27X, USP38, VARS1, VDR, VPS11, VPS16, VPS18, VPS26B, VPS33A, VPS35L, VPS39, VPS41, VPS54, VPS8, WASHC3, WASHC4, WASHC5,
WDR13, WDR19, WDR26, WDR35, WDR45B, WDR82, WDTC1, WHRN, WRAP53, WWC3, XPO1, YTHDF2, YTHDF3, ZFAND5, ZFYVE16, ZNF181, ZNF383, ZNF544, ZNF607, ZNF81, ZNFX1, ZSWIM3
